regulation of neuron maturation
Gallus gallus, Gene Ontology annotations

Any process that modulates the frequency, rate or extent of neuron maturation, the process leading to the attainment of the full functional capacity of a neuron. This process is independent of morphogenetic change.

Identifier: GO:0014041
Parent terms: is a regulation of neuron differentiation; is a regulation of cell maturation
Regulates: regulates neuron maturation
Child terms with annotated genes: positive regulation of neuron maturation (1); negative regulation of neuron maturation (1)
Aspect: biological process
Evidence codes: IEA electronic annotation

Genes annotated directly (1):
- LRRK2 (leucine rich repeat kinase 2): involved in, IEA

Further genes annotated to more specific terms (2):
EDNRB, MAP3K13
